Organism: Mus musculus
Source: Enrichr library CellMarker 2024
Set type: marker genes of a cell type
Resource: http://bio-bigdata.hrbmu.edu.cn/CellMarker/

Genes (24):
Cd38 Cd69 Cd74 Cd79a Cd79b Cxcl10 Cr2 Fas Fcer1g Ifit1 Ifit2 Ifit3 Irf7 Irgm1 Isg15 Isg20 Mx1 Oasl2 Parp14 Pax5 Ptprc Rgs1 Rsad2 Usp18

Set: B Cell Spleen Mouse
